Organism: Homo sapiens
Source: DisGeNET, all sources
Class: Disease or Syndrome

Score 0.3 or more (130):
- DMD (dystrophin)
- MYBPC3 (myosin binding protein C3)
- PLN (phospholamban)
- TNNT2 (troponin T2, cardiac type)
- TNNI3 (troponin I3, cardiac type)
- DES (desmin)
- TNF (tumor necrosis factor)
- SGCD (sarcoglycan delta)
- CRYAB (crystallin alpha B)
- DSP (desmoplakin)
- EMD (emerin)
- LAMP2 (lysosome associated membrane protein 2)
- MYH7 (myosin heavy chain 7)
- PKP2 (plakophilin 2)
- TAFAZZIN (tafazzin, phospholipid-lysophospholipid transacylase)
- TTN (titin)
- TTR (transthyretin)
- PRKAG2 (protein kinase AMP-activated non-catalytic subunit gamma 2)
- VCL (vinculin)
- CSRP3 (cysteine and glycine rich protein 3)
- ACTC1 (actin alpha cardiac muscle 1)
- DSG2 (desmoglein 2)
- DSC2 (desmocollin 2)
- TPM1 (tropomyosin 1)
- GLA (galactosidase alpha)
- MYL2 (myosin light chain 2)
- RYR2 (ryanodine receptor 2)
- RBM20 (RNA binding motif protein 20)
- MYPN (myopalladin)
- NEXN (nexilin F-actin binding protein)
- POLG (DNA polymerase gamma, catalytic subunit)
- SGCB (sarcoglycan beta)
- TMEM43 (transmembrane protein 43)
- JUP (junction plakoglobin)
- MYL3 (myosin light chain 3)
- MYOT (myotilin)
- LDB3 (LIM domain binding 3)
- JPH2 (junctophilin 2)
- EPG5 (ectopic P-granules 5 autophagy tethering factor)
- AGT (angiotensinogen)
- ABCC9 (ATP binding cassette subfamily C member 9)
- MYH6 (myosin heavy chain 6)
- SCN5A (sodium voltage-gated channel alpha subunit 5)
- SCO2 (synthesis of cytochrome C oxidase 2)
- GAA (alpha glucosidase)
- CAV3 (caveolin 3)
- IL6 (interleukin 6)
- MAPK3 (mitogen-activated protein kinase 3)
- SLC22A5 (solute carrier family 22 member 5)
- SOD2 (superoxide dismutase 2)
- TNNC1 (troponin C1, slow skeletal and cardiac type)
- CAT (catalase)
- IL1B (interleukin 1 beta)
- LPL (lipoprotein lipase)
- STAT3 (signal transducer and activator of transcription 3)
- HGF (hepatocyte growth factor)
- PTPN11 (protein tyrosine phosphatase non-receptor type 11)
- ATF3 (activating transcription factor 3)
- FKTN (fukutin)
- IL1A (interleukin 1 alpha)
- NDUFS2 (NADH:ubiquinone oxidoreductase core subunit S2)
- PRKAA2 (protein kinase AMP-activated catalytic subunit alpha 2)
- MAPK1 (mitogen-activated protein kinase 1)
- PSEN1 (presenilin 1)
- ANKRD1 (ankyrin repeat domain 1)
- TMEM70 (transmembrane protein 70)
- ACTN2 (actinin alpha 2)
- PARP1 (poly(ADP-ribose) polymerase 1)
- ADRB2 (adrenoceptor beta 2)
- AKT1 (AKT serine/threonine kinase 1)
- FASLG (Fas ligand)
- CASQ2 (calsequestrin 2)
- CBR1 (carbonyl reductase 1)
- MAPK14 (mitogen-activated protein kinase 14)
- EDN1 (endothelin 1)
- IL4 (interleukin 4)
- ITGB1 (integrin subunit beta 1)
- NDUFV2 (NADH:ubiquinone oxidoreductase core subunit V2)
- OLR1 (oxidized low density lipoprotein receptor 1)
- MAP2K1 (mitogen-activated protein kinase kinase 1)
- RAF1 (Raf-1 proto-oncogene, serine/threonine kinase)
- RIT1 (Ras like without CAAX 1)
- SOS1 (SOS Ras/Rac guanine nucleotide exchange factor 1)
- TLR2 (toll like receptor 2)
- TCAP (titin-cap)
- LIMS2 (LIM zinc finger domain containing 2)
- ADCY5 (adenylate cyclase 5)
- ADCYAP1 (adenylate cyclase activating polypeptide 1)
- ADORA2A (adenosine A2a receptor)
- GRK2 (G protein-coupled receptor kinase 2)
- APP (amyloid beta precursor protein)
- FAS (Fas cell surface death receptor)
- AQP2 (aquaporin 2)
- AVP (arginine vasopressin)
- AVPR2 (arginine vasopressin receptor 2)
- BDKRB2 (bradykinin receptor B2)
- BRAF (B-Raf proto-oncogene, serine/threonine kinase)
- CS (citrate synthase)
- CYP2C9 (cytochrome P450 family 2 subfamily C member 9)
- DTNA (dystrobrevin alpha)
- EPO (erythropoietin)
- HRAS (HRas proto-oncogene, GTPase)
- HSPD1 (heat shock protein family D (Hsp60) member 1)
- HSPE1 (heat shock protein family E (Hsp10) member 1)
- KRAS (KRas proto-oncogene, GTPase)
- LAMA4 (laminin subunit alpha 4)
- LDHA (lactate dehydrogenase A)
- MAPT (microtubule associated protein tau)
- MAP3K5 (mitogen-activated protein kinase kinase kinase 5)
- MT-CO1 (mitochondrially encoded cytochrome c oxidase I)
- NPPB (natriuretic peptide B)
- NRAS (NRAS proto-oncogene, GTPase)
- PDK2 (pyruvate dehydrogenase kinase 2)
- POMC (proopiomelanocortin)
- PPARD (peroxisome proliferator activated receptor delta)
- PPP1R1A (protein phosphatase 1 regulatory inhibitor subunit 1A)
- PRKCE (protein kinase C epsilon)
- MAPK11 (mitogen-activated protein kinase 11)
- MAP2K2 (mitogen-activated protein kinase kinase 2)
- PTGS2 (prostaglandin-endoperoxide synthase 2)
- THPO (thrombopoietin)
- YWHAH (tyrosine 3-monooxygenase/tryptophan 5-monooxygenase activation protein eta)
- NEBL (nebulette)
- PDLIM3 (PDZ and LIM domain 3)
- MYOZ2 (myozenin 2)
- RHOJ (ras homolog family member J)
- GATAD1 (GATA zinc finger domain containing 1)
- REEP1 (receptor accessory protein 1)
- TRIM63 (tripartite motif containing 63)
- MYOCD (myocardin)

Score 0.1 to 0.3 (154):
PPARGC1A, IFNG, NOS1, TXN, UTS2R, ITGA7, MIF, NOS3, RAD51, CCL2, ADAM10, ATP5F1B, CASR, ACSL1, FKBP1B, FLNC, FXN, GOT1, IGF1R, LMNA, LRP1, PDE2A, TIMP2, TP53, XDH,
UTS2, FHL1, HADHA, PNPLA2, ALPK3, GYG1, HFE, FKRP, CPT2, HADHB, KCNQ1, NPPA, VCP, SYNE2, AGL, C1QBP, COX15, GBE1, GYS1, IDH2, IDUA, MT-ATP6, MMUT, NEB, SDHD,
USP9X, TRIP4, POMT1, DCAF8, DPM3, HAMP, MYO18B, MPLKIP, ANO5, ACADS, ACTA1, ACTB, AHCY, AQP4, ARSB, BMP2, SLC25A20, CDKN1C, CENPE, ACE, DLD, ERCC2, ERCC3, GPC4, GABPA,
GPC3, GSN, GTF2E2, GUSB, HBB, HNRNPA1, HNRNPA2B1, HPS1, IGF2, KCNH1, LAMA2, MIPEP, MT-TT, NEU1, NFE2L2, PCCA, PCCB, PEX1, PEX6, PEX7, PEX10, PEX12, PEX13, PEX14, PHYH,
PMM2, PEX19, PEX2, PEX5, RMRP, SCN1B, TFR2, TK2, TPM2, TPM3, UQCRFS1, WFS1, XK, RNF113A, LTBP4, PEX3, PEX11B, AIP, USP8, PEX16, BAG3, FIG4, GNE, KLHL41, KCNQ1OT1,
RAB3GAP2, GMPPB, POMT2, SLC40A1, RRM2B, ABHD5, ATAD3A, POMGNT1, PEX26, VAC14, ALG1, CDH23, CLPB, POMK, GTPBP3, MYLK2, AQP4-AS1, RNASEH1, H19, SLC25A42, CEP85L, KBTBD13, GTF2H5, CISD2, D2HGDH,
TTN-AS1, RPL36A-HNRNPH2, DSG2-AS1, H19-ICR

Score below 0.1, mostly text-mined (640):
CALR, GJA1, PPARA, SLC25A4, CALCR, CCR5, DECR1, IGF1, ILK, MYO6, PIK3CA, SI, SLC6A8, TGFB1, UTRN, MGAM, ADRB1, GATA4, LGALS3, MEF2A, PIK3CB, PIK3CD, PIK3CG, PRL, S100A1,
SIRT3, FGF21, TRPV2, APRT, RND3, CSF3, NKX2-5, CTNNB1, CYBB, EGFR, GH1, GLB1, HIF1A, HLA-DRB1, IL18, MBL2, MFAP1, REN, S100B, SLC5A1, TAC1, TLR3, BEST1, KL, ADIPOQ,
DNM1L, SYNE1, PRPF6, MYOF, ACAD9, AARS2, NLRP3, PPARGC1B, HJV, NAT2, ACADVL, ACTA2, ALAS2, ALDH2, BIN1, SLC25A5, RERE, COL3A1, CPT1A, CRMP1, CYP1A1, CYP2D6, DAG1, SARDH, DMPK,
DNAH8, ATN1, DUSP4, ERBB2, EYA4, ESRRB, FHL2, FOXO3, MTOR, G6PD, HARS1, HMOX1, TNC, CCN1, IL1RN, IL17A, KLK1, LCN2, NR3C2, MT-CO2, MT-ND1, MTTP, MYH2, NGF, NOS2,
PGM1, PLEC, PPARG, PRKCA, MAPK8, ROS1, SDHB, SRSF5, SLC5A2, SLN, SUMO2, SORD, TFAM, TLR4, VEGFA, VIP, SSPN, DENR, PDE5A, APLN, HGS, GDF15, KEAP1, MFN2, TSFM,
RBCK1, MASP2, SDS, RIPK3, TAB2, SIRT1, MLYCD, RBFOX2, DAPK2, MTO1, BSCL2, PPA2, HSPB7, CTNNA3, TNNI3K, TRNT1, RBFOX1, SHROOM3, MYH7B, ACE2, PRDM16, APOO, GNPTAB, FHOD3, SESN2,
MTFMT, HSPB6, RBM45, RBM24, COA6, MIR146A, MIR29C, MIR499A, CCR2, AARS1, ABL2, ABR, ACACA, ADAM8, ADM, ADPRH, ADRA1D, ADRA1A, ADRB3, AGTR1, AKT2, AKR1B1, ANGPT2, ANPEP, ANXA1,
APCS, BIRC5, APOA1, APOB, APOE, ARSD, ARVD3, ATP2A2, AVPR1A, BDNF, BPI, BRCA1, BRCA2, C3, C5, C5AR1, VPS51, CA2, CAD, CASP1, CASP3, CBR3, CCNT1, CD34, CD36,
SCARB1, SCARB2, CD69, CDH2, CDK2, CDK9, CFL1, CFL2, CFTR, CMA1, CNR1, COL1A1, COL4A1, COMP, COX6B1, CR1, CREM, CRP, CSNK2A2, CCN2, CTSB, CTSD, CTSL, CUX1, CYP2C19,
CYP2E1, CYP19A1, CYP27B1, DCN, DIO2, DNM2, DPP4, DPYD, DSG1, DUSP1, ECHS1, EDNRA, EDNRB, EPHB2, ESRRA, FAAH, FABP4, FABP3, FANCC, FANCF, FAP, FBN1, FGA, FGFR4, FOXO1,
FOSL2, FUT4, GFAP, GFER, GFI1, GNB3, GRK5, GPX3, GSK3A, GTS, GZMB, HAS3, HTT, HDAC2, HLA-B, HLA-C, HLA-DPB1, HMGB1, HSF2, HSPA5, HSPA8, HSPB1, HSP90AA1, ICAM1, IGHG3,
IL2RA, IL4R, IL7, IL10, IL12B, IL13, IL15, CXCL10, ISG20, ITGAM, ITGAX, ITGB6, KARS1, KCNH2, KCNJ2, KCNMA1, KCNN3, KDR, KNG1, LEP, LEPR, LORICRIN, LOXL2, LSAMP, SH2D1A,
MAFD2, MATN1, SMCP, MEF2C, MEFV, MEIS1, MGAT1, MLF1, MME, MMP1, MMP9, MMP14, MPO, MRE11, MST1, MT1B, MT-CYB, MT-ND4, RNR2, MT-TV, MUC2, MYBPC2, GADD45B, MYL4, NAGA,
NDUFA5, NDUFS6, CCN3, NPR1, OXTR, PAH, SERPINE1, PCBP1, SERPINA5, PCMT1, PCNT, PDCD1, PDK4, PGC, PGK1, ABCB1, SLC25A3, PIM1, PKP1, POLR2A, PON1, PPA1, PPIA, PPID, PRH1,
PRH2, PRKAA1, PRKAB1, PRKCB, PRKG1, MAPK7, MAP2K6, PSEN2, PTEN, PTH, PTHLH, PTPRC, RAB1A, RAB6A, RAC1, RGS2, RLN2, RNASE4, ROCK1, RPL32, RPS19, RPS27, S100A6, S100A8, S100A9,
SCD, SCO1, SDHA, SELP, SGCA, SGCG, SGSH, ST3GAL4, SIX1, SLC8A1, SLC9A1, SLC18A3, SMARCA4, SMPD1, SUMO3, SOX2, SPARC, SPN, SPP1, SRI, SRF, SST, SULT1E1, STIM1, STRN,
TACR1, TCF7L2, PRDX2, TFAP2A, THBS3, THBS4, TIMP1, TIMP3, TJP1, TMPO, TRAF3, TRAF6, TRPC3, TRPM2, TSHR, TTK, TYK2, UBE3A, UCP2, VAV1, VDR, VEGFB, WNT1, YWHAE, ZBTB17,
ALMS1, CXCR4, TFEB, FGF23, TCL1A, SLC14A2, DYSF, H4C9, H4C1, H4C4, H4C6, H4C12, H4C11, H4C3, H4C8, H4C2, H4C5, H4C13, H4C14, ATRN, TP63, BECN1, TNFSF12, NRP1, CCN5,
KAT2B, PER2, GYG2, SPAG9, IL33R, MSC, TSPOAP1, CD163, LONP1, HAND1, ABCG2, HAND2, CHST3, ADAMTS2, RGS6, SART3, BMS1, ELMO1, USP15, HDAC6, HDAC5, ABCC5, ABCB6, ACTR2, PPIF,
KIF20A, BCAP31, NAMPT, EBI3, UBE4B, MICU1, TUBA1B, MYL9, ARFGEF2, SLCO1B1, PDLIM5, HEXIM1, MYL12A, CELF1, PDE10A, PPP1R13L, HPSE, CD300C, EHD1, IMMT, LIAS, ADAMTS13, STK38, MLXIP, RAB3GAP1,
DKK1, WDTC1, TBC1D1, MGA, UFL1, ZFPM2, NNT, SMUG1, PART1, TOR1AIP1, LDLRAP1, FBXL4, LATS2, LAMP3, CACYBP, HPGDS, MCAT, ASTE1, UBE2T, MYLIP, CD274, SENP1, MDFIC, UBQLN1, TAX1BP3,
NOX3, IRX4, FIS1, COQ4, TNFRSF12A, TLR9, TRPM4, KLHL24, SNRK, RMND1, STX17, MOCOS, RCBTB1, CHDH, STAP2, TRMU, AGK, DCAF6, BEX1, TMEM126B, ZC4H2, ANGPTL8, ERBIN, BTNL2, TWNK,
EMC7, CELF4, CHPT1, TBX20, LRRC7, ALS2, CACNG8, SENP2, SLC28A3, TMBIM1, NOD2, MTMR14, MARCKSL1, FSD1, MYH14, EHMT1, PANK2, PPP1R2C, ITCH, FSD1L, TSSK1B, EVA1A, MLIP, MYLK3, TIMM50,
FNIP1, TGS1, MYL12B, EGLN3, PRRT2, FBXO32, H4C16, CALR3, LRRC39, DNAJC19, SPATA18, EMB, SLCO6A1, ISM2, UNC45B, AMOTL1, XIRP1, NLRP6, UBR1, PIKFYVE, CMYA5, SENP5, TPCN2, MPEG1, MARCHF8,
JMJD1C, FNDC5, CAVIN1, GOLGA6A, CAVIN4, SOX2-OT, GSTK1, NDUFS7, LRRC10, LINC-PINT, THEMIS, BOLA3, CHCHD10, MIR122, MIR155, MIR18A, MIR195, MIR21, MIR221, MIR23B, MIR29A, MIR29B1, MIR29B2, MIR320A, MIR34A,
MIR34B, TNFSF12-TNFSF13, MIAT, MIR323A, COA5, MIR378A, MIR424, MIR448, H4C15, MIR410, SDHAF1, HOTAIR, AK6, MHRT, SIRT1-AS

Disease: Cardiomyopathies
UMLS: C0878544
